# mBDNF and proBDNF regulation of GABA neurotransmission

Organism: Homo sapiens
Source: Harmonizome dataset WikiPathways Pathways 2024
Set type: pathway
Association: protein-pathway associations from curated pathways
Measurement: association by literature curation

Genes (38):
JAK2, GABRB1, PIK3CG, PIK3CB, GABRD, GABRA4, GABRG1, PIK3R2, NGFR, PIK3R3, BDNF, GABRB3, AP2A2, CREB1, GABRG3, GABRA1, GABRB2, GABRA6, ROCK1, PTEN, NTRK2, AP2A1, GABRA2, SHC1, GABRA3,
GABRG2, GABRA5, STAT3, PLCG1, PIK3CA, SLC12A5, AP2B1, RHOA, CREM, GABRQ, PIK3R1, GABRE, GABRP

Link: https://www.wikipathways.org/pathways/WP4829.html
